Gene set: membrane-bounded organelle (part 1 of 2)
Species: Homo sapiens
Database: Harmonizome dataset COMPARTMENTS Experimental Protein Localization Evidence Scores
Description: Organized structure of distinctive morphology and function, bounded by a single or double lipid bilayer membrane. Includes the nucleus, mitochondria, plastids, vacuoles, and vesicles. Excludes the plasma membrane. (Gene Ontology, GO_0043227)
Set type: cellular component
Association: protein-cellular component associations by integrating evidence from experimental studies
Measurement: association by data aggregation

Genes (4691):
RRP1, GOLGB1, NASP, HNRNPM, GOLM2, ZFPL1, SRRM1, RPA2, SLTM, CANX, GRSF1, BCAP31, NOLC1, GORASP2, RRP1B, SCAF4, KTN1, THRAP3, SON, PDIA3, GOLGA2, KHDRBS1, TUFM, SF3A1, CS,
HSPA9, NR1D2, SAFB, SMARCC1, HSPD1, CHCHD2, HDGF, SNW1, GPKOW, KRI1, HNRNPK, HNRNPC, HBP1, GATAD2A, HDAC1, CFAP410, SARNP, ATP5F1B, CMTM2, DIABLO, BARHL2, KIF4B, KIF4A, PRPF4, TMPO,
NOP58, SHMT2, JUN, NONO, TKT, RALY, HNRNPUL1, TMEM87A, NELFA, RCN2, PRPF19, TPR, TOMM20, NUMA1, GOPC, UTP6, SP1, CREB1, API5, HSP90B1, ACAT1, DDX21, PRPF40A, RECQL, MTA2,
ETFA, ETFB, KIF20A, SDF4, PPP1R8, TOMM70, EBNA1BP2, SCAF8, KHSRP, LRPPRC, HP1BP3, LRRC59, PHB2, LUC7L3, MCM4, SART1, MDH2, COX20, DDX42, MRPL45, QRICH1, RBM12, SOX9, TRAP1, AKAP1,
DNMT3A, ARGLU1, CCNT1, RRBP1, PPM1G, ATF7IP, CFAP97, PDS5A, PDS5B, ADPRS, TCOF1, ITGAE, PHACTR3, RAD9A, ERGIC1, GSDMC, LPCAT2, LPCAT1, ETHE1, VPS13A, TMEM165, KRR1, ZNF830, DENND2B, ST7,
RPL12, FUBP1, TTC27, OBSCN, SORBS2, BCLAF1, PCNA, PCNP, ILF2, LMX1A, PCSK7, PPP1R13B, XRCC1, BPNT1, KLHDC3, COX5B, SLC35F4, ZNF655, ZNF384, PC, SLC25A31, RIMKLA, MPHOSPH10, ANAPC2, CALU,
RFC2, TRIM8, TRIM3, DCXR, MRPS9, SMARCC2, RIF1, HNRNPA0, CTSB, EMD, TMEM94, UBA3, UBA1, PHF20, POGZ, IP6K1, NFKBIE, SUPT5H, KLC4, CHCHD3, ZNF519, ZNF514, NDE1, PLPBP, TXN2,
CHST12, SCO1, BCORL1, DBR1, RBM26, RBM27, RBM25, RBM22, EPHA6, SRSF11, GFM2, USP36, TEFM, HNRNPR, PDHX, PPHLN1, FAHD1, UBTF, CDCA2, GLO1, TTC19, EPG5, WAPL, PCM1, RTRAF,
TUT4, TACO1, PHF3, BMS1, DOCK2, PPP1R14A, OCIAD2, FOS, SEC14L5, VPS26C, LTA4H, NUP153, MAPK1, SYAP1, CCDC181, GPRIN2, RAB29, BUB3, GLG1, USF3, VHL, KCTD20, APBB2, WDR3, ACOD1,
ATP6V1E1, DDI2, RFC5, CBX5, ERCC3, ERCC5, PFKM, OXA1L, ARG1, ABL1, HNRNPD, KCNF1, CTBP1, TCIRG1, YRDC, RPS6KB1, POLR3E, POLR3B, POLR3C, SCRN2, SLC6A14, CALHM3, ACO2, TMEM69, IGFALS,
PDXDC1, ZNF544, RARS1, CCAR1, NOP14, SCML1, CDHR3, NOP53, ZNF789, CNKSR3, TBC1D12, CACTIN, UHRF2, KNL1, FAM50A, AAMDC, KLHL7, SYNE2, PRKCSH, PSMD4, PSMD7, TCEANC, HDAC2, HDAC9, CMC2,
HDHD5, CEBPE, RARG, RSL1D1, ODF2L, ZC3H14, ZC3H18, DHX9, B2M, NOP2, LRPAP1, MUS81, PLRG1, ADNP, PUM3, SECISBP2L, ZNF3, BRD1, ZSCAN1, SUPT20H, SRRM2, ARHGAP28, SCAF11, OGDH, H3-3A,
LRRC41, FNDC1, PWWP2B, ODAD3, KASH5, CITED2, NANS, CGRRF1, RPA1, REC8, NCAPG2, FOXP1, YAF2, VCF2, CCDC59, FBXO38, ACBD3, ACBD5, WDHD1, SKAP2, LMNB1, MRPS28, MRPS22, ATP5ME, ME2,
CLPP, MEPCE, FUS, SMARCE1, SPATA32, PRP4K, ZNF470, FRS3, B4GALT1, TAF7, TAF5, TAF1, HDLBP, ARFGEF1, PDCD11, ATP5IF1, VAPB, VAPA, CFAP95, PRPF8, USO1, TARBP1, PSPC1, PTPA, TBC1D23,
EXOSC9, NOC2L, IFI16, TFIP11, SUN2, H3C10, USP22, CARD8, PARN, DDX5, DDX1, ZNF217, NIFK, RAD21, JPH4, SLITRK3, TST, ARMCX3, NOP56, LTAP1, PIN1, ZC3H4, NUP88, APOL6, TESK2,
H3-4, BNIP3L, PTBP1, LONP1, RCC1, NDUFAF2, MAVS, FOXP3, DNAJB4, TJAP1, UQCRQ, PTPN1, C10orf95, AKAP8L, PSMA5, UBR2, ZNF821, ZNF317, TOMM6, MCRS1, EIF3F, DIDO1, POLR1F, RBM8A, TTF1,
CDC27, CDC26, BICRAL, SLC38A10, ESF1, TARDBP, IFT54, CSTF2, SYMPK, ICA1L, PRCC, ACAP2, GALNT2, WDR27, KIF1C, NSFL1C, BOD1L1, PJVK, XPO5, MSL1, TBL3, PDE8A, MED8, TET2, PRDX1,
AXIN2, ACADM, ACAD9, SMARCB1, FXYD5, RCN1, OGFOD2, RASGRF1, POLR1A, ECHS1, SUGP1, EEF1AKMT3, PFKFB3, SETD5, RRM2B, TP53, RBFOX2, FBXL4, PITRM1, TOMM22, ERAP2, IDH3B, FLOT2, SERHL2, BSDC1,
EXOC4, SSH3, ANKRD40, RBM33, RBM38, MCMBP, FAM9B, TMEM39A, HIC2, EFNB2, MRM2, IBTK, RAD51, INTS6, INTS4, INTS8, SURF2, SURF6, CCDC136, BDNF, KDM5D, ETV4, CPLANE2, CDR2, GOLIM4,
MLF2, KIAA1191, VCP, PBX1, MRPL28, CHD1L, TSHZ1, WRAP53, CEP126, MCPH1, GRPEL1, BRF2, RRP15, CMTR1, GINM1, SPEN, GNAS, PTCD3, WWC1, RNF6, RNF2, ZNF695, RUVBL1, TIMMDC1, NUDT15,
TBC1D22B, NKTR, BRCA2, SUSD6, GTPBP4, GTPBP8, PLK4, SMS, PCGF5, STC2, SGTA, TRIM42, HMGN3, CPSF6, GCC1, ZNF354B, WWTR1, SGO2, GABPA, TIMM9, CIC, MTA1, BACH1, RPS6KA2, RPUSD3,
CTDP1, NLRP10, SMCR8, ZSCAN20, EIF4G2, ABHD14A, KIF20B, MKI67, ATF1, ATF2, SNRNP27, SAMM50, WRNIP1, EPS8, DNTTIP2, GADL1, FGFR4, MKX, HIBADH, ADGB, HDIP1, KATNIP, TNFAIP1, ARHGEF10, RBM6,
RBM5, COA3, MRE11, ALPK2, ARHGAP11A, SFXN3, DLAT, SEC61B, EP300, PPP4R3A, MED12, RAF1, CLCC1, HEXIM1, ZNF48, CDC45, MEF2D, PQBP1, GARIN2, OGG1, FAM174C, FASTKD4, RNF44, NCOR2, NCOR1,
CCN2, HADHA, FAM3C, MICOS10, PSMC6, ZNF800, MATR3, MCM7, MCM6, MCM2, TMF1, WTAP, C8orf48, P4HA2, P4HA1, SYNJ2BP, NIBAN2, SNRPA1, USF1, TBX19, TCF7L2, SPACA9, LINC02693, BLZF1, TNKS,
BKGD, QKI, RTN4, RAMAC, OSBP, FIRRM, CRBN, SPATA31F1, SRFBP1, YOD1, FLYWCH1, H2AC8, CELF1, GNL2, MTDH, ZNF200, GLYR1, PALB2, NSMAF, BPGM, CEP63, MRPL41, TRIP4, ARFGAP2, NPM1,
ESS2, BYSL, VWA5B1, WDR81, USP25, USP24, TERF2IP, C1orf56, ZNF507, RACGAP1, ZBTB2, CARD17P, CUL4B, IMMT, FMNL3, HMGXB3, ZCCHC8, ZCCHC7, CHADL, ARID3B, FNBP1, FNBP4, APOOL, NR3C1, RBM10,
RBM17, RBM15, CYB5R3, RBBP6, SOX6, TGOLN2, ARHGEF40, CRTC2, CD2, GOLGA1, GOLGA3, GOLGA4, GOLGA5, ZNF287, RAD23B, RCOR1, EIF2B2, MYBL1, MYBL2, SRSF7, SRSF6, PLPP4, ZNF326, PIGY, ATG2B,
AKAP4, AKAP8, AKAP9, DNAJC8, MECP2, BAD, NUCLEOLIN, FRMD5, FRMD6, DPF2, GPALPP1, GMEB1, ZRANB3, ZRANB2, SNRPA, PRKAG2, DNAI1, ARFGAP1, U2AF1, U2AF2, ACTL9, RALGPS2, MIER1, PPP2R5D, CAPN14,
SYNJ2, CDX2, POMP, MBD4, REXO1, SLC25A13, ZNF280A, COX6B1, ZBTB11, SERTAD2, SERTAD4, FOSL2, IDH3A, FBXO44, AGA, NSDHL, SUB1, CLGN, FCER2, MEOX1, POLR2F, POLR2A, ITFG1, SIN3A, TAB3,
TAB1, SIM2, ICE2, PPIL2, YJU2, GPATCH1, MORF4L2, TBL1XR1, UBXN7, ANLN, SSBP1, SF3A3, RANBP3, PLCB3, COG6, PAK1IP1, MNAT1, OSCP1, RNF20, RNMT, DTYMK, TCF20, PSME3, MTFR1L, CDKN2A,
CYP4V2, ZNF862, XRN2, KIAA0586, PCK2, THOC1, WIPF2, RBM48, PPM1K, GINS3, SPAG7, NUCB2, CDC50A, SAMD15, FMR1NB, DDX18, ARMC10, COPE, PM20D2, GPR132, RESF1, LRRC71, SFPQ, WBP11, RFXANK,
TMEM115, MYO18A, SOAT1, SMC5, TXNRD1, MCM3, CCDC47, COASY, CDKL5, CDKL3, PCMTD1, TOR1AIP1, LAMTOR1, ANAPC11, PILRB, HADH, KGD4, MRPS30, TAF15, FH, NKAP, CLOCK, KAT6A, SPATA20, SCAMP2,
GOLM1, ACTL6B, HSPA6, LIFR, KHDC4, PES1, SEPHS1, PAPOLA, ZSCAN30, CYP51A1, FSAF1, IARS2, ZMYM3, GTF2I, NUP35, SLC1A5, MIPEP, CREBBP, SF3B1, SF3B2, NSMCE4A, CWC25, UQCC4, KRT80, CCDC137,
TECR, RSBN1L, RAD17, PLEKHA3, UBN2, CC2D1A, BCL11A, C9orf78, BRIX1, ARID1A, MRTFB, EIF4H, GBP5, KNOP1, HTATSF1, ALDOB, ZNF76, CPS1, PHF20L1, NSRP1, ITGA3, ITGA5, ITGA7, UFSP2, INKA2,
SLC36A4, RLF, CPEB4, SRBD1, OPA3, AAAS, SAGE1, AAGAB, PRKAR2B, ITGA2B, PHACTR2, OGFR, TIMM44, ERGIC2, ERGIC3, SPG21, GSDMA, FBXL14, OIP5, PTPN18, PTPN14, LYAR, FOXS1, CHMP7, CHMP5,
TDG, LRRC27, LRRC23, MPDU1, LRRC20, FBXL9P, LPCAT3, CCDC174, CCDC175, EBP, SEC61A1, SGSM3, KDM1A, KDM1B, BTG2, BTG1, GGA1, GGA2, PSMB7, PSMB5, PSMB3, PSMB2, TRIML2, NACC1, EVI2B,
FOXN2, PIMREG, CIBAR1, SYCE1, TP53I3, ZNF839, SLC17A9, COBLL1, HOXB13, PPP3CA, GPATCH2, MTCH2, MTARC1, MTARC2, BRIP1, TTC28, TTC24, MCL1, SORBS1, SORBS3, ODC1, FKBP14, FKBP15, FBXO11, CCDC71,
STEEP1, RADX, UNC5C, MAP1S, SDR42E1, ACSS2, ZBTB7B, DKK1, C14orf119, DNPH1, UFD1, ILF3, DENND2D, PPP1R26, NGLY1, ZCCHC24, OTULIN, TGS1, ANKS1A, NDEL1, SP140L, TC2N, FAM151A, CDC34, PGLS,
CCNA2, DYNC1I2, PYY, LAMB1, LAMB3, MPHOSPH8, MPHOSPH6, ASTN2, MGA, SAMD4A, RSRC1, RSRC2, ARHGAP40, NUP107, CDC42EP3, CDC42EP1, TESC, IL24, TIMP1, CLINT1, ADCY6, ADCY3, CLBA1, XRCC5, XRCC4,
XRCC6, MEIS3, MEIS2, MEIS1, C20orf96, ELAC2, MACROH2A2, OPTN, MCCC1, ZDHHC3, LHPP, GLT8D1, REG1A, REG1B, OSR1, BCL6, BCL3, NPEPL1, SERPINB1, FAM76B, EXD3, EXD2, ELP2, SPRYD4, KLHDC4,
HDDC2, HDDC3, SPATA12, C11ORF48, CSTPP1, HFE, ZNF213, RIN2, PDCL, MMS19, ZNF419, ZNF415, POU4F3, ACTN2, ACTN1, ACTN4, EZR, HEMK2, GPR157, ARB2A, GSTZ1, CRYZL1, NAT9, KYAT1, LYSET,
SLC35F2, MPC1, TSPAN15, TMUB1, SYNCRIP, MMAB, ALG8, PDXK, ALG2, RDM1, KLHL17, KLHL18, MEAF6, NOTCH3, RAPGEF1, SNRPD3, PIERCE1, CAPS2, ADIPOR2, MARK3, EFCAB13, EFCAB14, WDR13, WDR12, WDR17,
WDR18, FAM204A, SPMIP3, APEH, NKX6-1, KCTD10, KCTD17, KCTD18, SLC25A30, CHMP6, EEIG2, AGPS, C8orf33, C3orf62, GPC6, NSD2, EDC4, ATXN3L, ANAPC5, ANAPC7, PSMD14, PSMD10, PSMD13, RTF2, NMI,
LEUTX, EXOSC10, MOB2, NHSL3, ZFHX4, RAB27B, PABIR2, CYP2D6, DHX40, TRIM5, TRIM7, PPA2, NUP62, SIPA1, RMND1, NFYB, NLE1, SKIL, CYTH1, CYTH3, DPH3, SPAST, TAF4B, DCT, TRPT1,
ARCN1, AEN, EIF4EBP1, YBEY, INTS11, RILPL1, C16orf46, LYPD5, RGS7, CDK2AP2, MRPS7, MRPS5, FAT3, PLCD3, H1-4, H1-2, SOS2, SOS1, CAB39, BCL2L13, GTF2H1, ALDH1B1, RYK, BLOC1S6, SLC38A7,
SLC38A9, YBX1, NCOA3, NCOA6, NCOA7, NCOA5, SREK1, ERG, CBLL1, ERH, RTL5, DEXI, IDI1, IPMK, UBXN10, UBXN11, FCHSD1, FCHSD2, MESD, FANCG, FANCE, FANCL, HOXA3, HOXA2, MTX1,
LIAS, ATP10D, WWP1, TPI1, CTSH, CTSA, CTSV, AFF4, PWP2, PWP1, PHF23, RPAIN, GLUL, PNO1, GPR61, RPAP2, POGK, SDS, PRUNE2, ACOT13, NFKBID, BLTP2, DLX5, GATAD1, TP63,
PYGO1, PYGO2, FERMT2, DNAAF10, WDR91, SYNGR2, USP6NL, UBAC1, RHBDD2, RPL7A, CHCHD5, ZNF512, ZNF510, ZNF516, HNMT, TSPYL4, TSPYL2, VWF, GARRE1, B4GALNT4, C18orf32, FOXP4, NRP1, UBL4A, KIFC2,
PROS1, NCKAP5L, HS6ST1, HS6ST2, INTS10, AGAP2, YWHAH, CHST11, ROCK2, LRRC7, MORN4, PLD1, PLD2, RRP8, DOCK1, ZNF75D, TSLIG3B, SCUBE2, SMIM14, PPIG, PPID, PPIB, FGF1, CAMSAP1, DCPS,
PTHLH, TPPP3, ANKRD52, ANKRD50, KBTBD7, KBTBD4, KBTBD2, FAM91A1, RBM23, RBM28, ARL3, ARL2, ARL6, TSR2, NECTIN1, NECTIN3, PIDD1, RWDD2A, SLC4A3, SLC4A2, DCTN3, DCTN6, KCMF1, BROX, MXRA7,
IGSF3, ITGB5, SLC37A1, KCNA10, NRDE2, ALDH5A1, SPTY2D1, CASD1, RNASEH2A, RNASEH2B, NEIL1, AHI1, C1QBP, RAD54L, ABCB1, ABCB7, ABCB6, ABCB8, SNRNP200, GADD45B, ZYG11B, ZNF276, ZNF275, ZNF274, CTXN1,
MAML2, MAML1, PRR33, SHFL, MKNK2, LRP4, STIM1, STIM2, MAP2, CAMLG, PTPN23, FANK1, C6orf132, EBPL, TOM1L2, ANKMY1, TBX2, SUPT4H1, EED, MAPKAPK5, MAPKAPK2, LRRC14, LRRC10, EXOC3-AS1, SGF29,
CCDC106, TTC21B, SPATA9, AP5Z1, NTMT2, FGFR1OP2, ARFRP1, KDM2A, TRAPPC9, TRAPPC1, TSLIG2, WDCP, C2orf42, FOXM1, GDAP2, GDAP1, ILDR2, GATD1, CDCA7, CDCA5, CDCA8, RSF1, SPRED1, SPRED2, RELB,
COPS8, COPS2, COPS6, COPS4, COPS5, ZNF592, ZNF593, ZNF599, FDFT1, FAM135A, IGF2, FBXL20, SSB, TEX15, THYN1, NTF3, UGDH, TSEN54, CXADR, SLC75A1, TTC13, EPGN, SLC31A2, EGR1, DALRD3,
INF2, PTDSS1, PTDSS2, CNTD1, ZEB1, OBSL1, FBXO43, FBXO42, SFRP5, EPCAM, TCEAL9, WBP4, KLK10, MORF4, C8orf82, LRRK1, MRPL10, MRPL17, MRPL18, SNCG, SNCB, RNF126, RNF125, RNF121, GPN3,
NBN, NFKB1, NFKB2, SIAH1, PDZRN3, DDX24, RMDN3, DENND1C, DENND1B, DENND1A, DIS3, BAP1, ZCCHC10, RTL4, FBH1, FBXW10B, PTGR1, CEP112, BPNT2, FZD10, MRI1, MAPK1IP1L, DSE, SLC22A23, ZNF83,
SCARF2, TRPC4AP, CCDC77, IMMP2L, NFATC2, GFER, SRRT, PVR, FAM219B, NRIP1, CDKN2AIP, OCIAD1, CHERP, HELQ, MYADM, TEKT2, SAFB2, SEC14L1, UPF1, IL18, IL15, ABHD12B, ZDHHC20, ZDHHC23, AKR1B1,
MS4A8, ZNF140, DNTT, ZNF146, MAGOH, SOD1, PKIG, TYSND1, LIAT1, ZFTRAF1, NUP155, MAPK3, MAPK6, THNSL1, ZC3HC1, SYNPO, ATRNL1, MBTD1, CTCF, ZNF426, ZNF428, CCDC186, NEDD8, P2RY11, SFR1,
DAB2, WNT7A, CSRNP1, COX6C, BUB1, OGT, C19orf44, XK, ANKFN1, COQ5, FCHO1, PNPO, CLDND1, PHF6, PHF7, PHF2, RABAC1, C2CD4B, RPS26, RPS23, ATRX, CHMP1A, PREB, C22orf46P, TTC9C,
NOSIP, SNAPC5, TNFRSF10A, ZFP14, CAGE1, PROCR, KIF3B, KIF3C, STAMBP, EMP2, TMSB4X, SVBP, CCDC22, CIAO2B, CEBPZ, BCLAF3, WDR7, WDR4, DIAPH3, SNX33, SNX32, TRIM52, CCNDBP1, HSD17B1, ALDH3B1,
PSKH1, TNFRSF21, SLC29A2, SLC29A1, GNL3L, RFC4, RFC1, CBX8, CBX7, CBX6, CBX4, CBX3, CBX2, CBX1, ACADSB, SHOC2, ERCC1, ERCC4, KDF1, MRPS15, MRPS14, MRPS11, MRPS10, TMEM131L, PFKL,
PRIMPOL, CLEC4G, SSR1, CTTNBP2NL, KLHDC10, FASTK, B9D1, PAGE1, RPP25L, CKAP4, CKAP5, BCL2L1, FAM193B, AFAP1L1, SLAIN2, CPA2, CPA4, PHAF1, ARG2, ABL2, BAIAP2L1, FASN, PLGRKT, TADA1, TADA3,
CD55, SRP54, KDM8, SRA1, SPATA2, SPATA7, PTRH2, MFSD11, GTF3C1, MFSD12, CD99L2, GAR1, GART, GARS1, FRAT2, SIGIRR, MTIF3, MTIF2, MIDEAS, AKNAD1, FAM20C, AGGF1, EEA1, NIPAL3, CHID1,
AHCTF1, ARL2BP, CHM, RINT1, KXD1, ABTB1, ABTB2, CIPC, BUD13, OTUB1, NPTN, DCAF7, DCAF4, CNTNAP1, POLR3F, POLR3G, POLR3K, POLR3H, DNMT1, MTPAP, FOXJ2, CDK11A, TMEM205, HMGCS1, KIAA1328,
MPND, OAZ2, DVL2, EEF1D, RPL8, RPL9, RPL4, RPL5, RPL3, FEN1, SCD, TMEM65, TMEM68, UGT8, PAXBP1, ZNF628, ZNF622, APAF1, BRWD3, ACVR1, HOOK3, OARD1, ZSCAN16, WDR41, PTF1A,
C5orf22, C5orf24, MKRN1, ACO1, MKRN3, MKRN2, C1orf159, KIF21A, PRKD3, ITM2B, KLF7, KLF5, KLF4, KLF9, REST, SFSWAP, POU1F1, VPS25, ADNP2, ZNF540, ZNF543, ZNF549, RARB, NMT2, PHGDH,
PTGES3, TIGD4, MRPS18C, MTREX, DNAJC17, EPRS1, EDF1, SUPT16H, SCML2, IER3IP1, KIAA0319L, EVX2, PRAMEF12, PCNX4, PCNX2, METRN, FIS1, ZMIZ2, RNFT1, MFHAS1, DHX15, DGCR8, ZNF782, ZNF787, ZNF786,
RPP40, SMIM20, UBE3B, UBE3C, UBE3A, MTFR1, MTFR2, GLOD5, GLOD4, GCH1, CNKSR1, CNKSR2, TBC1D19, TBC1D13, TBC1D16, TBC1D15, AUTS2, ELP1, ZBED4, DKC1, MXI1, SCFD1, FAM222A, FAM222B, MEN1,
OTUD7A, OTUD7B, TTI2, TTI1, AHR, QSOX2, QNG1, KIF9, LAPTM4B, IFI44, EVA1C, PALM, GPBP1, ANKRD13C-DT, DSCC1, PRSS8, RB1, MAT2A, PXMP4, COPS9, KLRB1, BTNL8, RACK1, FHL2, RAD51B,
TYMSOS, KCNS3, TP53BP1, ARHGAP42, GLRX5, GLRX2, GLRX3, PIH1D2, S100A11, S100A10, S100A13, S100A12, KLHL8, MAMDC4, TCTN1, SYNE1, OTC, UBQLN1, UBQLN4, ULK4, TNR, STK11, GRB14, HSD17B13, BMAL1,
HEATR5B, ARNT2, MYBBP1A, EFCAB7, RAD51AP1, PSMD8, PSMD1, PSMD3, PSMD2, COPS7B, SPIRE1, SPIRE2, RABGGTA, KDM7A, ADCY7, CEP350, YEATS2, RAD54L2, GANC, HDAC5, KIAA1549L, CDT1, TRAPPC11, TRAPPC13, CSTA,
CMC4, SRCAP, CEBPB, CEBPG, TOMM40, ATP2C1, CERS5, CERS2, CERS3, MAN1A1, MAN1A2, PRDM4, SYNC, MGME1, ZFAND2B, MAN2A1, SYN1, C18orf63, MALT1, DNAH14, AHDC1, EDN1, NOL4L, STON2, RGS14,
RGS10, UTP3, TEX47, VANGL1, BTN2A2, PLAA, PMM1, ZNF701, ZNF707, RNF111, DHX8, XPC, NSL1, DENND4B, PHLDA2, TIPRL, SMAD7, GOLPH3L, SMAD1, ERICH1, TCEA2, TCEA1, CUEDC1, CUEDC2, PNN,
CNPY3, APP, RFX7, RFX3, TMEM179B, TARS2, IGFBP7, ZNF2, ZNF8, CDC5L, NSUN5, NSUN6, BRDT, BRD8, BRD9, BRD4, ZSCAN9, ZSCAN2, DNAJB12, DNAJB14, VILL, ATOSA, ATOSB, CFAP36, AKIRIN1,
OLR1, TM2D2, TM2D3, OGFRL1, RSBN1, ARHGAP23, ARHGAP22, ARHGAP29, RBFA, C14orf93, GALK1, ABCG1, ZNF133, ZNF134, VWDE, DAZL, MAU2, UBFD1, CTNNBIP1, KIAA1549, LRRC40, LRRC42, LRRC47, FNDC9, PWWP2A,
CCDC150, PCED1A, PALM3, MANSC1, FCF1, ATP6V0A1, ATP5F1A, PODXL2, LLGL1, NANP, LMNA, BDH1, SPG11, MARCKS, TMEM109, SLC38A12, STAT6, COIL, CCM2, HLTF, KRT2, KRT7, DACT1, TMCC1, SPTBN1,
TFAP2A, TFAP2C, TFAP2B, SAMHD1, CRABP2, CHMP2B, RREB1, PHC1, PHC3, PHC2, ZNF367, GRK3, THAP12, VAX1, ALDH18A1, GLB1, PYCARD, EIF5A2, EDNRA, SAP130, APOB, APOO, VCF1, CCDC51, CCDC57,
MIX23, NUFIP2, NUFIP1, FBXO34, FBXO33, ALAS1, KIAA0513, CDCA7L, APBA2, MORC2, MORC4, GPATCH2L, RAI1, LGALS3BP, ZNFX1, MAGEF1, DFFA, MRPL42, MRPL40, MRPL47, MRPL44, NEK4, NEK8, NEK9, DHPS,
LAGE3, IMPACT, AURKB, ACADVL, CAV1, MRPS26, MRPS25, MRPS23, ZHX2, MEMO1, ZNHIT3, ZNHIT1, ZNHIT6, NFS1, FBXL3, MANEA, LRP5L, GBA2, ERMN, ATP5PF, ATP5PD, ATP5PO, MPZL3, MAGEA11, CLP1,
DTWD1, CPE, CPQ, HHIP, ZFP69B, TM9SF3, SPATS2L, NGFR, ACAA2, SUFU, CMTM3, CMTM1, CMTM4, NDUFA12, NDUFA13, SIPA1L3, ALDH1L2, GNG2, RASGEF1A, SMYD4, TRDMT1, CLK2, CLK3, TMEM150A, MTO1,
OMG, C11orf68, JHY, HSF1, KPNA6, KPNA3, KPNA2, KPNA1, B4GALT3, MTCL2, DOHH, PPP2R1B, ZMYND11, ZMYND19, KRTAP25-1, PBXIP1, LIG4, NAV3, NAV2, LIG1, LIG3, MRM3, ZKSCAN1, TMEM182, TMEM181,
SLC68A1, TMEM187, TAF4, HMOX1, FNIP2, PDCD7, PDCD4, RIOX2, ARFGEF2, ITPRID2, TMEM53, ZNF674, ZNF672, ZNF670, ACLY, MGST2, MGST1, LSR, LSS, LIN28A, FOXO1, ANGEL2, DHRS7B, MANBAL, EIF4E2,
WDR70, WDR75, WDR74, WDR77, PRPF3, PRPF6, PCF11, ZFP69, ZFP64, ZFP62, C5orf15, CALML5, CALML4, CREM, RELCH, FAM234B, PCIF1, RABL3, PACRGL, RUFY2, TRIM24, TRIM25, TRIM21, TRIM22, PPDPF,
DNAJC28, BAG1, UTP11, RAP1GAP2, ECM1, NAP1L4, ABHD2, ABHD3, AKAP11, GTF3A, AGO4, FAM120B, MAPK12, FZD3, ASH1L, PICK1, MRTO4, NUP43, TARBP2, PPCS, TBC1D20, ZNF382, WDFY3, ANKRD37, SLF1,
ANKRD39, MECR, AK9, AK1, TBCB, TBCA, BCKDK, EXOSC1, EXOSC7, TULP3, INCENP, SKP2, SUN3, SEC11C, OMA1, PCYT1A, PRRX1, TNRC6A, ERP29, ARHGEF2, ADIRF, BMP2K, MAEA, CACFD1, FAM53A,
PARL, ZNF211, SLC7A5, SLC9B2, IPO8, IPO9, IPO4, IPO5, STOX1, SHLD1, GABPB2, GABPB1, FADS3, CMPK1, CMPK2, PLOD1, ALDH6A1, NR2E1, JPH1, SLITRK5, PIK3C2A, LDAH, CEP70, CEP72, DLG3,
SMG9, GREB1L, PELO, POTEJ, POTEI, POTEF, ARMCX6, ARMCX5, ARMCX4, CGGBP1, FUT8, SF1, VPS9D1, PAFAH1B2, STARD13, STARD9, BLVRB, CERCAM, SHLD2, NAE1, PUS1, ETS1, CHRM1, MMP9, NGDN,
IRF2BP2, IRF2BP1, IRF2BPL, USP38, SHMT1, USP37, SAAL1, BLTP3A, UBAP2L, TNRC18, ZNF532, QSER1, NPAS3, NPAS2, SNRNP40, PURB, C18orf54, FSTL5, FSTL3, FSTL1, GSK3A, GSK3B, MSTO1, ZBTB1, AKR1A1,
RNF220, MED31, CASC3, HECW2, TFAM, TMX4, TMX1, DAZAP1, CDC42SE2, APRT, LACTB, PUM2, RAD1, ZC3H8, ZC3H3, CIAO2A, ERAL1, APOL2, DDX10, RPP14, URGCP, SMAGP, C4orf33, ITPK1, CEP170,
COMTD1, MXD1, DUT, RPRD1A, CIAO1, TRPM4, TRPM7, TRPM2, PARP1, EPN2, MIS18A, CD83, ZBED5, ZBED8, SCAND3, GALNT11, GALNT18, LIMK1, AFG3L2, PTBP2, CACNA2D3, MYG1, PIK3R3, TICAM1, CGN,
SLC71A2, CECR2, SREK1IP1, ARL6IP6, ARL6IP5, ARL6IP4, UBOX5, SPTLC2, SPTLC1, DGAT1, GRAP2, GATAD2B, NDUFAF4, SZT2, CHAF1B, TIMM50, SYTL5, SYTL4, SYTL3, SYTL2, MTRR, IFT38, MSL3, DNAJB2, ECD,
CIB2, CIB1, EVC, LRRC39, MFN1, THEM6, PTPN6, PTPN4, C10orf90, AGBL3, EVI5L, PSMA1, SLC7A6OS, SYNRG, GUCD1, AGPAT5, AGPAT4, FOXO3, ANGEL1, UBR3, UBR1, UBR5, UBR4, CCNC, CCNH,
CCNK, NCKAP5, CDC25B, CDC25A, LRIG2, A1CF, CLPTM1L, PIAS4, TEX35, GSTP1, PIF1, SDHA, SMG6, SMG8, GRWD1, SLC66A2, IFNE, GMIP, CAPZB, TOMM5, GLMN, GSTO2, GSTO1, TTC33, TTC32,
TTC31, SKIC3, TTC36, GEMIN8, GEMIN5, KRABD3, MLKL, KIF18B, TGM2, EIF3I, EIF3L, EIF3A, EIF3B, EIF3E, NOL11, BARD1, TUBD1, DBF4B, DNAJB9, DNAJB6, RNF141, RNF145, RNF146, NENF, SAE1
